Relations of Homo sapiens ZNF550 in curated interaction databases, through Pathway Commons

ZNF550 interacts with A2ML1 (BioGRID) [PMID 33961781]; ACP3 (BioGRID) [PMID 33961781]; ALOX12B (BioGRID) [PMID 33961781]; ARK2N (IntAct/BioGRID) [PMID 28514442, 33961781]; AZGP1 (BioGRID) [PMID 33961781]; CASP14 (BioGRID) [PMID 33961781]; CDSN (BioGRID) [PMID 33961781]; CENPB (IntAct/BioGRID) [PMID 28514442, 33961781]; CRNN (BioGRID) [PMID 33961781]; CST6 (BioGRID) [PMID 33961781]; CTTNBP2NL (IntAct/BioGRID) [PMID 28514442, 33961781]; DCAF1 (BioGRID) [PMID 33961781]; ERBIN (IntAct/BioGRID) [PMID 28514442, 33961781]; FBLN5 (IntAct/BioGRID) [PMID 28514442, 33961781]; GLUL (BioGRID) [PMID 33961781]; IVL (BioGRID) [PMID 33961781]; KLK3 (BioGRID) [PMID 33961781]; KPRP (BioGRID) [PMID 33961781]; LORICRIN (BioGRID) [PMID 33961781]; LRRC1 (IntAct/BioGRID) [PMID 28514442, 33961781]; LTBP4 (IntAct/BioGRID) [PMID 28514442, 33961781]; MDM2 (IntAct/BioGRID) [PMID 28514442, 33961781]; MEIOC (IntAct/BioGRID) [PMID 28514442, 33961781]; MRPS9 (IntAct/BioGRID) [PMID 28514442, 33961781]; NOL4 (BioGRID) [PMID 33961781].
ZNF550 interacts with PASK (IntAct/BioGRID) [PMID 28514442, 33961781]; POF1B (BioGRID) [PMID 33961781]; PPP2CA (IntAct/BioGRID) [PMID 28514442, 33961781]; PPP2R1A (IntAct/BioGRID) [PMID 28514442]; PPP2R1B (IntAct/BioGRID) [PMID 28514442, 33961781]; PPP2R2D (IntAct/BioGRID) [PMID 28514442, 33961781]; PSAPL1 (BioGRID) [PMID 33961781]; PSMD10 (BioGRID) [PMID 33961781]; RBAK (IntAct/BioGRID) [PMID 28514442, 33961781]; REL (IntAct/BioGRID) [PMID 25416956]; RNASE7 (BioGRID) [PMID 33961781]; RNF187 (BioGRID) [PMID 33961781]; S100A7 (BioGRID) [PMID 33961781]; S100A7A (BioGRID) [PMID 33961781]; S100A9 (BioGRID) [PMID 33961781]; S100P (BioGRID) [PMID 33961781]; SBSN (BioGRID) [PMID 33961781]; SEMG1 (BioGRID) [PMID 33961781]; SEMG2 (BioGRID) [PMID 33961781]; SERPINB3 (BioGRID) [PMID 33961781]; SERPINB4 (BioGRID) [PMID 33961781]; SIRT1 (IntAct/BioGRID) [PMID 28514442, 33961781]; SLMAP (IntAct/BioGRID) [PMID 28514442, 33961781]; SMARCAD1 (IntAct/BioGRID) [PMID 28514442, 33961781]; SPRR3 (BioGRID) [PMID 33961781].
ZNF550 interacts with STRIP1 (IntAct/BioGRID) [PMID 28514442, 33961781]; STRN (IntAct/BioGRID) [PMID 28514442, 33961781]; STRN3 (IntAct/BioGRID) [PMID 28514442, 33961781]; STRN4 (IntAct/BioGRID) [PMID 28514442, 33961781]; TGM1 (BioGRID) [PMID 33961781]; TRIM24 (IntAct/BioGRID) [PMID 28514442, 33961781]; TRIM28 (BioGRID) [PMID 33961781]; TRIM37 (IntAct/BioGRID) [PMID 28514442, 33961781]; TRIM41 (IntAct/BioGRID) [PMID 28514442, 33961781]; USP34 (IntAct/BioGRID) [PMID 28514442, 33961781]; YTHDC2 (IntAct/BioGRID) [PMID 28514442, 33961781]; ZNF460 (IntAct/BioGRID) [PMID 28514442, 33961781]; ZNF714 (IntAct/BioGRID) [PMID 28514442, 33961781]; ZNF92 (IntAct/BioGRID) [PMID 28514442, 33961781].